# DG(16:0/0:0/22:5n6)

Organism: Homo sapiens
Source: Harmonizome dataset HMDB Metabolites of Enzymes
Set type: metabolite
Association: protein-metabolite associations by manual literature curation
Measurement: association by literature curation

Genes (108):
RAF1, PITPNM1, ARHGEF2, PRKCD, PRKCQ, LIPC, DGKD, PLCB4, PLEKHM1, ROCK2, PLCB3, CDS2, PLCH1, GAL3ST1, UNC13C, TNS2, PLCZ1, PRKD1, PNLIPRP3, PRKCB, CIT, AWAT2, DGAT1, DGKA, MOGAT3,
ARHGAP29, SGMS2, DAGLB, RASGRP2, AKAP13, CDC42BPB, PLCD1, ARHGEF28, MOGAT1, BRAF, DGKB, LIPE, PNPLA3, PRKCZ, UNC13A, RASGRP1, GMIP, PLCD3, SGMS1, PLPP1, RASGRP4, CDIPT, PRKCG, STAC3, PNLIPRP1,
CHPT1, PNPLA4, SLC27A1, PNPLA2, DGAT2L6, LIPF, PLCB2, CDC42BPG, PLCD4, PLCG2, ARHGAP45, MOGAT2, PLEKHM3, PCYT1A, PLPP3, PLCH2, PLCB1, PRKCI, ROCK1, VAV2, DEF8, VAV3, PGS1, CEL, DGKE,
PLCE1, UNC13B, TRPC7, MYO9B, KSR2, TRPC6, CDS1, DGKH, AWAT1, PNLIP, PLPP2, AGK, PNLIPRP2, PRKCE, DGKG, DGKQ, RAPGEF2, LIPG, KSR1, DGAT2, DAGLA, DGKI, PLCG1, PRKCH, PRKCA,
DGKK, CDC42BPA, PRKD3, LPL, PRKD2, ARAF, RASSF1, TRPC3

Link: http://www.hmdb.ca/metabolites/HMDB56029
